Organism: Homo sapiens
Source: DSigDB
Evidence: text mining of abstracts

Genes named with it (9):
- CYP2C8 (cytochrome P450 family 2 subfamily C member 8): PMID 22444586, 20004212, 21946300, 21946300, 21604763, 21604763
- DDR2 (discoidin domain receptor tyrosine kinase 2): PMID 20684612, 24500774, 22462611, 22442154, 21720711, 22897443
- GPX1 (glutathione peroxidase 1): PMID 22111813, 21821836, 22079314, 22889322, 24326685, 22198182
- IGHV3-16 (immunoglobulin heavy variable 3-16 (non-functional)): PMID 20700368, 20700368, 20596254, 20596254, 23259321
- KLK8 (kallikrein related peptidase 8): PMID 20570524, 19932753, 19932753, 21868080, 21736641, 20427701
- SLC7A1 (solute carrier family 7 member 1): PMID 23678040, 21608227, 22198182, 19909805, 22065933
- TAF8 (TATA-box binding protein associated factor 8): PMID 21454642, 20194528, 19969000, 23933116, 24134187, 23076070
- TP53 (tumor protein p53): PMID 20158384, 23064502, 23683164, 21720711, 23678040, 21604763
- XDH (xanthine dehydrogenase): PMID 20594952, 20594952, 20521992, 22277734, 22277734

Compound: deoxyguanosine
